microRNA set: Rbbp6
Species: Mus musculus
Database: miEAA, miRTarBase mature

microRNAs (2):
mmu-miR-140-5p, mmu-miR-7b-5p
